Organism: Mus musculus
Source: miEAA, GO Annotations indirect mature

microRNAs (48):
mmu-let-7b-5p, mmu-let-7i-5p, mmu-miR-101a-3p, mmu-miR-101b-3p, mmu-miR-106a-5p, mmu-miR-107-3p, mmu-miR-1194, mmu-miR-122-5p, mmu-miR-129-5p, mmu-miR-142a-3p, mmu-miR-144-3p, mmu-miR-146a-5p, mmu-miR-155-5p, mmu-miR-17-3p, mmu-miR-17-5p, mmu-miR-181a-5p, mmu-miR-181b-5p, mmu-miR-1912-3p, mmu-miR-1933-3p, mmu-miR-199a-5p, mmu-miR-1a-3p, mmu-miR-20b-5p, mmu-miR-210-3p, mmu-miR-217-5p, mmu-miR-221-3p,
mmu-miR-223-3p, mmu-miR-26a-5p, mmu-miR-26b-5p, mmu-miR-297a-5p, mmu-miR-3074-2-3p, mmu-miR-3097-3p, mmu-miR-31-5p, mmu-miR-340-5p, mmu-miR-342-3p, mmu-miR-34a-5p, mmu-miR-350-3p, mmu-miR-377-3p, mmu-miR-410-5p, mmu-miR-431-5p, mmu-miR-466f-3p, mmu-miR-466n-3p, mmu-miR-467f, mmu-miR-5101, mmu-miR-669e-5p, mmu-miR-669m-3p, mmu-miR-717, mmu-miR-802-5p, mmu-miR-98-5p

microRNA set: positive regulation of vascular endothelial growth factor production (GO:0010575)
